Organism: Homo sapiens
Source: miEAA, NPInter mature

microRNAs (12):
hsa-miR-100-5p, hsa-miR-152-3p, hsa-miR-185-3p, hsa-miR-186-3p, hsa-miR-193b-3p, hsa-miR-199a-5p, hsa-miR-199b-5p, hsa-miR-342-3p, hsa-miR-425-5p, hsa-miR-4306, hsa-miR-4644, hsa-miR-520f-3p

microRNA set: RRM2
